GO term: D-aminoacyl-tRNA deacylase activity
Species: Arabidopsis thaliana
Database: Gene Ontology annotations
Description: Catalysis of the reaction: a D-aminoacyl-tRNA + H2O = a D-alpha-amino acid + a tRNA + H+.  Removal of a D-amino acid from a charged tRNA.
Identifier: GO:0051499
Parent terms: is a aminoacyl-tRNA deacylase activity
Aspect: molecular function
Evidence codes: IBA biological aspect of ancestor; IDA direct assay; IEA electronic annotation

Genes annotated directly (2):
- AT4G18460 (D-Tyr-tRNA(Tyr) deacylase family protein): enables, IEA
- GEK1 (D-aminoacyl-tRNA deacylase): enables, IDA PMID:17251192; IEA; IBA
